Organism: Mus musculus
Source: MSigDB 2026.2.Mm, Mammalian Phenotype Ontology

Members (13):
Ace2, Adm2, Adprs, BC028528, Cand1, Crp, Erp44, F9, Il13ra2, Rab26, Sprr2f, Tmem106a, Tmem219

Set: MP_ABNORMAL_SUSCEPTIBILITY_TO_INJURY_INDUCED_MORBIDITY_MORTALITY
differences from the expected moribund state caused by trauma, especially that by physical means
Exact source: MP:0020344
